negative regulation of cellular response to oxidative stress (GO:1900408)
Homo sapiens, miEAA, GO Annotations mature

microRNAs (2):
- hsa-miR-132-3p
- hsa-miR-132-5p
